Organism: Sus scrofa
Source: miEAA, miRBase Seed family mature

microRNAs (1):
ssc-miR-9850-5p

microRNA set: GGAAAUC
